congenital myasthenic syndrome 2C
Danio rerio, Alliance of Genome Resources disease annotations

A congenital myasthenic syndrome characterized by autosomal recessive inheritance of postsynaptic neuromuscular junction defects, early-onset muscle weakness, and low amplitude of the miniature endplate potential and current that has material basis in compound heterozygous mutation in the CHRNB1 gene on chromosome 17p13.

Identifier: DOID:0110680
Synonyms: CMS2C; congenital myasthenic syndrome 2C associated with acetylcholine receptor deficiency
Parent terms: is a autosomal recessive disease; is a congenital myasthenic syndrome; is a Congenital Myasthenic Syndrome, with Facial Dysmorphism, associated with Acetylcholine Receptor Deficiency
Evidence codes: IEA electronic annotation

Associated genes (2):
- chrnb1 (cholinergic receptor nicotinic beta 1 subunit): implicated via orthology, IEA based on CHRNB1 (Hsa)
- chrnb1l (cholinergic receptor, nicotinic, beta 1 (muscle) like): implicated via orthology, IEA based on CHRNB1 (Hsa)
